Organism: Homo sapiens
Source: Enrichr library BioPlex 2017
Set type: proteins that physically interact with the named protein or belong to its complex
Resource: http://bioplex.hms.harvard.edu/

Genes (16):
- ACTB (actin beta)
- ACTBL2 (actin beta like 2)
- COX6B1 (cytochrome c oxidase subunit 6B1)
- COX7A2L (cytochrome c oxidase subunit 7A2 like)
- CYC1 (cytochrome c1)
- MAGEA4 (MAGE family member A4)
- MT-CO1 (mitochondrially encoded cytochrome c oxidase I)
- MT-CYB (mitochondrially encoded cytochrome b)
- MYO18A (myosin XVIIIA)
- S100A10 (S100 calcium binding protein A10)
- TJP1 (tight junction protein 1)
- UHRF1 (ubiquitin like with PHD and ring finger domains 1)
- UQCRC1 (ubiquinol-cytochrome c reductase core protein 1)
- UQCRC2 (ubiquinol-cytochrome c reductase core protein 2)
- UQCRH (ubiquinol-cytochrome c reductase hinge protein)
- UQCRQ (ubiquinol-cytochrome c reductase complex III subunit VII)

Gene list: UQCRB
